# cyclin E1-CDK2 complex

Organism: Mus musculus
Source: Gene Ontology annotations
Aspect: cellular component
Evidence codes: IBA biological aspect of ancestor; IDA direct assay; IEA electronic annotation; ISO sequence orthology

A protein complex consisting of cyclin E1 and cyclin-dependent kinase 2 (CDK2). Cyclins are characterized by periodicity in protein abundance throughout the cell cycle. Cyclin-dependent kinases represent a family of serine/threonine protein kinases that become active upon binding to a cyclin regulatory partner.

Genes annotated directly (3):
- Cdk2 (cyclin dependent kinase 2): part of, IDA PMID:7739547; IEA; ISO
- Ccne1 (cyclin E1): part of, IDA PMID:7739547; IBA; IEA; ISO
- Ccne2 (cyclin E2): part of, IBA

Identifier: GO:0097134
Parent terms: is a cyclin-dependent protein kinase holoenzyme complex
